Organism: Mus musculus (genes given as human orthologs)
Source: Harmonizome dataset MPO Gene-Phenotype Associations
Set type: phenotype
Association: gene-phenotype associations from phenotyping studies of knockout mice
Measurement: association by various assays depending on phenotype

Genes (82):
ALDH1A2, AP2B1, ATMIN, ATP2A2, ATP7A, BMPR2, CCDC39, CFC1, CHD7, CHRD, CITED2, CPLANE1, CRKL, CXCR4, DNAAF3, DNAH11, DNAH5, DNM2, DRC1, ECE1, EDNRA, EFEMP2, EYA1, FBLN1, FBLN5,
FBN1, FGF19, FLNA, FOXC1, FOXC2, FUZ, GATA5, GBX2, GJA5, HECTD1, HOXA1, HSPG2, IFT140, IFT27, INVS, JUN, KAT6A, KIF7, KLF15, LEFTY1, LMNA, LOX, LRP2, LTBP1, MEGF8,
MGRN1, MKS1, MRTFB, MUS81, NDST1, NPRL3, NRP1, ODAD2, PAX3, PAXIP1, PCSK5, PITX2, PLXND1, PRDM1, PRRX1, PTGIS, RERE, RIPPLY3, SEC24B, SEMA3C, TAB1, TBC1D32, TBX1, TFAP2A, TGFB2,
TGFBR1, TGFBR2, TLL1, TMEM67, VANGL2, VEGFA, ZIC3

Set: abnormal thoracic aorta morphology
any structural anomaly of the part of the aorta that extends from the origin at the heart to the diaphragm, and from which arises numerous branches that supply oxygenated blood to the chest cage and the organs within the chest (Mammalian Phenotype Ontology, MP_0010468)
Link: http://www.informatics.jax.org/searches/Phat.cgi?id=MP:0010468
